dilated cardiomyopathy 1M
Mus musculus, Rat Genome Database disease ontology annotations

A dilated cardiomyopathy that has material basis in mutation in the CSRP3 gene on chromosome 11p15.

Identifier: DOID:0110449
Synonyms: CMD1M
Parent terms: is a monogenic disease; is a dilated cardiomyopathy
Evidence codes: IAGP association of genotype and phenotype; ISO sequence orthology

Genes annotated directly (1):
- Csrp3 (cysteine and glycine-rich protein 3): IAGP from MouseDO; ISO from CTD; ISO from OMIM; 1 more
